Gene set: meaning
Species: Homo sapiens
Database: Harmonizome dataset GeneRIF Biological Term Annotations
Set type: biological term
Association: gene-biological term associations from literature-supported statements describing functions of genes
Measurement: association by literature curation

Genes (9):
AFP, CFH, LGALS3, NR1H3, PTGS2, SLC6A4, SREBF1, SRSF1, UBTF
